Organism: Mus musculus
Source: miEAA, miRTarBase mature

microRNAs (2):
mmu-miR-425-5p, mmu-miR-34b-5p

microRNA set: Pak1
